Organism: Caenorhabditis elegans
Source: Alliance of Genome Resources disease annotations
Evidence codes: IEA electronic annotation

Associated genes (1):
- elmd-1 (ELMO domain-containing protein;ELMO domain-containing protein C56G7.3): implicated via orthology, IEA based on ELMOD3 (Hsa), Elmod3 (Mmu)

Disease: autosomal recessive nonsyndromic deafness 88
An autosomal recessive nonsyndromic deafness that has material basis in mutation in the ELMOD3 gene on chromosome 2p11.
Identifier: DOID:0110533
Synonyms: autosomal recessive deafness 88; AUTOSOMAL RECESSIVE NONSYNDROMIC HEARING LOSS 88; DFNB88
Parent terms: is a autosomal recessive nonsyndromic deafness
